Organism: Homo sapiens
Source: CellMarker 2.0
Tissue: Epithelium
Condition: Clear-cell renal cell carcinoma

Marker genes (1):
- FABP5 (fatty acid binding protein 5): experiment (PMID 32396851)

Cell type: Fibroblast, Epithelium, Clear-cell renal cell carcinoma
Cell Ontology: CL:0000057
Papers: Single-Cell Transcriptome Analysis Reveals Intratumoral Heterogeneity in ccRCC, which Results in Different Clinical Outcomes. Molecular therapy : the journal of the American Society of Gene Therapy 2020 (PMID 32396851)
